Organism: Homo sapiens
Source: DisGeNET, all sources
Class: Disease or Syndrome

Score below 0.1, mostly text-mined (8):
GCG, IGFBP1, LEP, NPY, UCP1, VEGFA, PPARGC1A, FGF21

Disease: Catabolic state
UMLS: C0853892
